BOC (Homo sapiens): relations recorded in curated interaction databases

BOC interacts with ACOX1 (IntAct/BioGRID) [PMID 28514442, 33961781]; ALDH1A2 (BioGRID) [PMID 33961781]; BANP (IntAct/BioGRID) [PMID 32296183]; CDH15 (BioGRID/HPRD) [PMID 12634428]; CDH2 (BioGRID/HPRD) [PMID 12634428]; CDON (BioGRID/HPRD) [PMID 11782431]; CTNNB1 (BioGRID/HPRD) [PMID 12634428]; DHH (IntAct) [PMID 20519495]; FBXO2 (IntAct/BioGRID) [PMID 28514442, 33961781]; FBXO27 (BioGRID) [PMID 33961781]; IHH (IntAct) [PMID 20519495]; KLHL24 (IntAct/BioGRID) [PMID 28514442, 33961781]; LRIF1 (BioGRID/HPRD) [PMID 16169070]; LXN (IntAct/BioGRID) [PMID 32296183]; NAGA (BioGRID) [PMID 33961781]; NGLY1 (BioGRID) [PMID 33961781]; OAF (IntAct/BioGRID) [PMID 28514442, 33961781]; OLFM2 (BioGRID) [PMID 33961781]; RIF1 (IntAct) [PMID 16169070]; RRBP1 (IntAct/BioGRID) [PMID 30021884]; SKP1 (BioGRID) [PMID 33961781]; TULP3 (IntAct/BioGRID) [PMID 23414517]; VWDE (BioGRID) [PMID 33961781]; WDR54 (IntAct/BioGRID) [PMID 28514442].